Organism: Homo sapiens
Source: Alliance of Genome Resources disease annotations
Evidence codes: IAGP association of genotype and phenotype; IEA electronic annotation

Associated genes (1):
- ARMC2 (armadillo repeat containing 2): implicated, IAGP | implicated via orthology, IEA based on Armc2 (Mmu)

Disease: spermatogenic failure 38
A spermatogenic failure characterized by multiple morphologic abnormalities of the flagella resulting in infertility and asthenoteratozoospermia that has material basis in homozygous or compound heterozygous mutation in the ARMC2 gene on chromosome 6q21.
Identifier: DOID:0111919
Synonyms: ARMC2-RELATED DISORDER; SPGF38
Parent terms: is a autosomal recessive disease; is a spermatogenic failure
